Rocker bottom foot
Homo sapiens, Human Phenotype Ontology gene annotations

The presence of both a prominent heel and a convex contour of the sole.

Identifier: HP:0001838
Synonyms: Congenital vertical talus; Rocker bottom feet; Rocker-bottom feet; Rockerbottom feet
Parent terms: is a Abnormal talus morphology; is a Hindfoot deformity

Genes with this phenotype in their diseases (71):
- ZC4H2 (zinc finger C4H2-type containing): Wieacker-Wolff syndrome, female-restricted (OMIM:301041)
- ERCC1 (ERCC excision repair 1, endonuclease non-catalytic subunit): cerebrooculofacioskeletal syndrome 4 (OMIM:610758, 1/1)
- ARID1B (AT-rich interaction domain 1B): 6q25.2q25.3 microdeletion syndrome (ORPHA:251056, occasional)
- DPH5 (diphthamide biosynthesis 5): neurodevelopmental disorder with short stature, prominent forehead, and feeding difficulties (OMIM:620070, 1/4)
- MYL11 (myosin light chain 11): arthrogryposis, distal, type 1C (OMIM:619110, 5/10)
- MYH3 (myosin heavy chain 3): Freeman-Sheldon syndrome (OMIM:193700, 1/1); Distal arthrogryposis type 1 (ORPHA:1146, occasional)
- NUP88 (nucleoporin 88): fetal akinesia deformation sequence 4 (OMIM:618393, 1/5)
- ATPAF2 (ATP synthase mitochondrial F1 complex assembly factor 2): mitochondrial complex V (ATP synthase) deficiency, nuclear type 1 (OMIM:604273, 1/1)
- BAP1 (BRCA1 associated deubiquitinase 1): Kury-Isidor syndrome (OMIM:619762, 1/11)
- ERCC6 (ERCC excision repair 6, chromatin remodeling factor): cerebrooculofacioskeletal syndrome 1 (OMIM:214150)
- THOC2 (THO complex subunit 2): arthrogryposis multiplex congenita-7, X-linked (OMIM:301127, 2/2)
- RSPRY1 (ring finger and SPRY domain containing 1): Progressive spondyloepimetaphyseal dysplasia-short stature-short fourth metatarsals-intellectual disability syndrome (ORPHA:457395, frequent)
- KATNB1 (katanin regulatory subunit B1): Lissencephaly syndrome, Norman-Roberts type (ORPHA:89844, occasional)
- MYBPC1 (myosin binding protein C1): Distal arthrogryposis type 1 (ORPHA:1146, occasional); arthrogryposis, distal, type 1B (OMIM:614335, 3/12)
- TNNI2 (troponin I2, fast skeletal type): Distal arthrogryposis type 1 (ORPHA:1146, occasional); distal arthrogryposis type 2B1 (OMIM:601680)
- ERGIC1 (endoplasmic reticulum-golgi intermediate compartment 1): Neurogenic arthrogryposis multiplex congenita (ORPHA:1143, occasional)
- KIF14 (kinesin family member 14): lethal fetal cerebrorenogenitourinary agenesis/hypoplasia syndrome (OMIM:616258, 1/2)
- KCNK3 (potassium two pore domain channel subfamily K member 3): developmental delay with sleep apnea (OMIM:621402, 1/9)
- COL25A1 (collagen type XXV alpha 1 chain): Neurogenic arthrogryposis multiplex congenita (ORPHA:1143, occasional)
- FLNA (filamin A): otopalatodigital syndrome type 2 (OMIM:304120)
- DOK7 (docking protein 7): fetal akinesia deformation sequence 3 (OMIM:618389)
- GLE1 (GLE1 RNA export mediator): lethal arthrogryposis-anterior horn cell disease syndrome (OMIM:611890)
- PHGDH (phosphoglycerate dehydrogenase): Neu-Laxova syndrome 1 (OMIM:256520, 1/3)
- RBMX (RNA binding motif protein X-linked): Severe X-linked intellectual disability, Gustavson type (ORPHA:3078, occasional)
- MUSK (muscle associated receptor tyrosine kinase): fetal akinesia deformation sequence 1 (OMIM:208150, 1/12)
- EXOC7 (exocyst complex component 7): neurodevelopmental disorder with seizures and brain atrophy (OMIM:619072, 1/8)
- H4C9 (H4 clustered histone 9): Tessadori-Van Haaften neurodevelopmental syndrome 4 (OMIM:619951, 1/3)
- OTUD5 (OTU deubiquitinase 5): multiple congenital anomalies-neurodevelopmental syndrome, X-linked (OMIM:301056, 1/10)
- AARS1 (alanyl-tRNA synthetase 1): developmental and epileptic encephalopathy, 29 (OMIM:616339, 3/3)
- FGFR2 (fibroblast growth factor receptor 2): Antley-Bixler syndrome without genital anomalies or disordered steroidogenesis (OMIM:207410)
- CLTCL1 (clathrin heavy chain like 1): Congenital insensitivity to pain with severe intellectual disability (ORPHA:453510, occasional)
- PSAT1 (phosphoserine aminotransferase 1): Neu-Laxova syndrome 2 (OMIM:616038, 12/12)
- PLAA (phospholipase A2 activating protein): PLAA-associated neurodevelopmental disorder (ORPHA:521426, frequent); neurodevelopmental disorder with progressive microcephaly, spasticity, and brain anomalies (OMIM:617527, 2/7)
- SAMD9 (sterile alpha motif domain containing 9): MIRAGE syndrome (OMIM:617053, 1/11)
- RBM10 (RNA binding motif protein 10): TARP syndrome (ORPHA:2886, frequent); TARP syndrome (OMIM:311900, 1/2)
- CUL7 (cullin 7): 3M syndrome (ORPHA:2616, very frequent)
- SCYL2 (SCY1 like pseudokinase 2): Neurogenic arthrogryposis multiplex congenita (ORPHA:1143, occasional); arthrogryposis multiplex congenita 4, neurogenic, with agenesis of the corpus callosum (OMIM:618766, 6/6)
- ERCC2 (ERCC excision repair 2, TFIIH core complex helicase subunit): cerebrooculofacioskeletal syndrome 2 (OMIM:610756, 1/1)
- TBC1D32 (TBC1 domain family member 32): Alsahan-Harris syndrome (OMIM:621307, 1/6)
- NUP188 (nucleoporin 188): sandestig-stefanova syndrome (OMIM:618804, 2/2)
- VAC14 (VAC14 component of PIKFYVE complex): Yunis-Varon syndrome (ORPHA:3472, frequent)
- POR (cytochrome p450 oxidoreductase): Antley-Bixler syndrome with genital anomalies and disordered steroidogenesis (OMIM:201750, 1/3); Congenital adrenal hyperplasia due to cytochrome P450 oxidoreductase deficiency (ORPHA:95699, occasional); Antley-Bixler syndrome without genital anomalies or disordered steroidogenesis (OMIM:207410)
- WRN (WRN RecQ like helicase): Werner syndrome (ORPHA:902, frequent)
- ZMPSTE24 (zinc metallopeptidase STE24): restrictive dermopathy 1 (OMIM:275210)
- TOR1A (torsin family 1 member A): arthrogryposis multiplex congenita 5 (OMIM:618947, 1/1)
- PEX1 (peroxisomal biogenesis factor 1): peroxisome biogenesis disorder 1A (Zellweger) (OMIM:214100)
- IPO8 (importin 8): VISS syndrome (OMIM:619472, 1/7)
- MAGEL2 (MAGE family member L2): Schaaf-Yang syndrome (OMIM:615547)
- COASY (Coenzyme A synthase): pontocerebellar hypoplasia, type 12 (OMIM:618266, 1/4)
- CHRNG (cholinergic receptor nicotinic gamma subunit): autosomal recessive multiple pterygium syndrome (OMIM:265000, 12/13)
- OBSL1 (obscurin like cytoskeletal adaptor 1): 3M syndrome (ORPHA:2616, very frequent)
- ERCC5 (ERCC excision repair 5, endonuclease): cerebrooculofacioskeletal syndrome 3 (OMIM:616570, 3/5)
- CCDC8 (coiled-coil domain containing 8 subunit of 3M complex): 3M syndrome (ORPHA:2616, very frequent)
- NDE1 (nudE neurodevelopment protein 1): Lissencephaly syndrome, Norman-Roberts type (ORPHA:89844, occasional)
- FILIP1 (filamin A interacting protein 1): neuromuscular disorder, congenital, with dysmorphic facies (OMIM:620775, 1/5)
- SLC2A10 (solute carrier family 2 member 10): Arterial tortuosity syndrome (ORPHA:3342, occasional)
- SMPD4 (sphingomyelin phosphodiesterase 4): neurodevelopmental disorder with microcephaly, arthrogryposis, and structural brain anomalies (OMIM:618622, 2/21)
- FIG4 (FIG4 phosphoinositide 5-phosphatase): Yunis-Varon syndrome (ORPHA:3472, frequent)
- TPM2 (tropomyosin 2): arthrogryposis, distal, type 1A (OMIM:108120, 11/25); Distal arthrogryposis type 1 (ORPHA:1146, occasional)
- SOX4 (SRY-box transcription factor 4): Coffin-Siris syndrome 10 (OMIM:618506, 1/4)
- MAF (MAF bZIP transcription factor): Aymé-Gripp syndrome (ORPHA:1272, frequent)
- SLC29A3 (solute carrier family 29 member 3): H syndrome (OMIM:602782, 1/8)
- ADAT3 (adenosine deaminase tRNA specific 3): Intellectual disability-strabismus syndrome (ORPHA:363528, occasional)
- PUF60 (poly(U) binding splicing factor 60): 8q24.3 microdeletion syndrome (ORPHA:508488, occasional)
- TNNT3 (troponin T3, fast skeletal type): Distal arthrogryposis type 1 (ORPHA:1146, occasional)
- LMNA (lamin A/C): Atypical Werner syndrome (ORPHA:79474, very frequent)
- RELN (reelin): Lissencephaly syndrome, Norman-Roberts type (ORPHA:89844, occasional)
- EMG1 (EMG1 N1-specific pseudouridine methyltransferase): Bowen-Conradi syndrome (ORPHA:1270, frequent); Bowen-Conradi syndrome (OMIM:211180)
- NALCN (sodium leak channel, non-selective): Distal arthrogryposis type 1 (ORPHA:1146, occasional)
- TELO2 (telomere maintenance 2): TELO2-related intellectual disability-neurodevelopmental disorder (ORPHA:488642, occasional)
- HOXD10 (homeobox D10): congenital vertical talus (OMIM:192950)

Genes in whose patients this phenotype was looked for and not seen (1):
- MET (MET proto-oncogene, receptor tyrosine kinase): arthrogryposis, distal, IIa 11 (OMIM:620019, 0/12)
